Organism: Drosophila melanogaster
Source: Gene Ontology annotations
Aspect: biological process
Evidence codes: IMP mutant phenotype

Genes annotated directly (3):
- mei-P26 (meiotic P26): involved in, IMP PMID:22438571
- RNaseZ (Ribonuclease Z): involved in, IMP PMID:23867108
- Rbp9 (RNA-binding protein 9): involved in, IMP PMID:15529000

GO term: germ cell proliferation
The multiplication or reproduction of germ cells, reproductive cells in multicellular organisms, resulting in the expansion of a cell population.
Identifier: GO:0036093
Parent terms: is a cell population proliferation; part of gamete generation
